Gene set: FOXM1 (human)
Species: Homo sapiens
Database: Enrichr library TRANSFAC and JASPAR PWMs
Set type: genes with a predicted binding motif of a transcription factor near the promoter
Resource: http://jaspar.genereg.net/html/DOWNLOAD/

Genes (58):
A1BG, ABL2, ADGRE1, APPL1, C2CD4A, CACNB2, CCL28, CEP76, CLDN22, CORIN, DCLK3, DNA2, ELL, EPHB2, EPSTI1, ETV1, FAAH, FAM111A, FAR1, FCN3, FSHB, GBP5, GSTCD, HTR1F, HUWE1,
IFNL1, KRIT1, KRTAP9-3, KRTAP9-4, KRTAP9-8, LAP3, LCMT1, LRRC46, MET, MRRF, NBEA, NET1, PPIL6, PTPRA, PUS3, RAP1B, SLC5A8, SLC7A6OS, SLFN5, SPATA31F1, SPRR1A, SPTSSB, SSBP1, TBATA, TEK,
TEX13B, TMEM68, TYW3, VIP, VPS37D, ZBBX, ZDHHC11, ZNF177
